Organism: Homo sapiens
Source: ChEA3 tissue library, endocrine glands
Content: genes co-expressed with the factor in samples of this tissue

Co-expressed genes (300):
RLF, PPP1R15A, TCF24, ELL, RPL12P24, OVGP1, MAP3K19, ADNP2, ATP6V0D1, GEM, ARL5B, ATG14, TEX10, TET3, ZNF654, MARK2P8, ZNF207, WDR49, NEU1, ZFYVE1, ZNF35, PUM1, CREBRF, DLX2, RP11-392O18.2,
KYAT1, SNX8, AP5Z1, ZFYVE26, RNF114, OSTM1, MYSM1, RASAL2, RP11-456P18.2, LATS2, TRPM7, MEX3C, PEA15, SIRT1, POU5F1P4, LY96, CHRM4, RP11-767N6.2, ZNF317, ZNF300, RP11-18B3.3, SLC7A5P2, HEXB, GLA, CCNT1,
RP11-14I17.1, HMGB1P14, PLD6, SNAPC1, RNF185, ADAM20, TMBIM6, KPNA4, UBXN7, DDX6, POU4F3, RP11-393I2.2, AC006355.3, TSC1, ADCY10, TMEM38B, WDR26, ZNF878, MARK2P17, NEMP1, CTD-2540L5.9, SRP72P2, NUP58, M6PR, LCORL,
MTND5P26, RBM15, UBR4, LSMEM1, FREY1, LINGO3, LZTFL1, ARL8B, RPL7AP65, IQCJ, ILRUN, AC004945.1, AKAP17BP, CBX5P1, RP11-45M22.4, CCNT2, SAMD8, RP11-737O24.3, ERF, ZNF670, UAP1L1, SLC3A2, CD300LB, LGALS8, AOC2,
TUFT1, CD164, ALKBH1, CLDN19, LAMP2, RPL21P121, ZSCAN20, CBL, POU2F1, MTND4P32, ZNF322P1, PPT1, ELK1, ZBTB34, CTNS, MAFG, NUFIP2, SEC61A2, PPM1D, RELT, SACK1G, NPM1P26, FOXN2, FUBP1, TBC1D22B,
ZBTB40, PRDX3P3, RBM27, GHC-602D8.2, CBARP, CELF1, DIP2B, ODC1, SPATA25, HECTD2, THOC6, FAM53C, NFKBIB, ATP6V0E1, SBNO1, CCDC17, RP11-18B3.2, SLC23A1, CTD-2410N18.5, TRHR, RAB8B, ZNF441, SKIL, TFAP2E, ZBTB11,
ZNF292, AMDHD2, SRFBP1, TAF2, TAF9, USP36, GBA1, ASH1L, GALR2, PPP2R2A, RB1CC1, RBM19, ADAM11, RP11-575G13.2, PI4K2A, DOHH, HRH1, PLEKHF2, NFIL3, RP11-417N10.3, PPM1AP1, PNRC2P1, AGFG1, AC006539.3, RBM24,
GATAD2B, KHDC4, MTCYBP32, GAS2L3, ADAM21, MIPEPP1, MAP7D2, EAF1, MFAP3, ATP6V1C1, MIA, MTATP6P19, SLC7A5P1, MEP1B, CLK3P2, REC114, B3GNT5, SCYL2, HMGB1P7, PPRC1, CCDC83, RP1-232L22__A.1, KDM5C, SMCR8, FLCN,
RP11-397P13.6, KLHL24, DMRTA1, GAD2, OGFOD1P1, ZNF473, ATP6V1B2, GAPVD1, THAP1, FBXO28, C5orf34, TNKS2, AC007279.2, MIMS1, PSMA2P1, TNFSF9, LIN54, LYPD1, EIF5, TAF5, OR2L13, POU1F1, HNRNPC, SLC35A2, RRAGD,
RRAGC, WNT16, ZSWIM4, ZBED6, PLAGL2, ATP13A3, GPATCH3, NUTM2E, BLZF1, PDC, LAMP1, SCML1, TATDN1P1, DVL2, TOP3A, CDK5R1, CLCF1, DPPA2P2, LRTM3, LEMD3, KRT18P4, CHD1, RP11-361M10.3, SLC25A44, GPC5,
POLR3D, NFAT5, CHD2, NPTN, KDM6A, SLC43A1, PNRC2, HNRNPK, VPS18, MED1, KRASP1, LIG4, QSOX2, ARL13B, SLC19A2, UBR5, ZNF433, INTS2, KIDINS220, RRN3, CREB5, NOC3L, CTSA, GPR79P, KLHL11,
YOD1, RCOR1, EPG5, CTBP2P8, AFF4, LHX4, DIAPH3, MTCO3P19, NUP153, RC3H2, RP11-468O2.1, YES1, ZBTB21, MICU1, SNAI1, CLTC, ZNF887P, WDR47, RP11-1070B7.3, CWC22, ZNF281, GPBP1L1, ZSWIM6, RP11-635N19.2, RP11-536L3.4

Transcription factor: MXD1 (MAX dimerization protein 1)
